Gli1 (GLI-Kruppel family member GLI1)
Mus musculus, RegNetwork

Targets (57):
Bmp2, Bmp4, Btrc, Cdh1, Csnk1a1, Csnk1d, Csnk1e, Csnk1g1, Csnk1g2, Csnk1g3, Fbxw11, Foxa2, Foxm1, Gli1, Gli2, Gli3, Gsk3b, Hhip, Itch, Myf5, Nkx2-9, Pomc, Prkaca, Prkacb, Prkx,
Ptch1, Ptch2, Rab23, Rack1, Serpine2, Shh, Smarcb1, Smarcc2, Smarce1, Smo, Stk36, Sufu, Wnt1, Wnt10a, Wnt10b, Wnt11, Wnt16, Wnt2, Wnt2b, Wnt3, Wnt3a, Wnt4, Wnt5a, Wnt5b, Wnt6,
Wnt7a, Wnt7b, Wnt8a, Wnt8b, Wnt9a, Wnt9b, Zic2
